Organism: Homo sapiens
Source: Enrichr library Reactome 2022
Set type: genes taking part in a curated pathway
Resource: https://reactome.org/download-data

Genes (44):
H2AZ1 UNG TINF2 H2AZ2 NEIL3 H2AC20 TERF1 H2AC14 H2BC4 OGG1 NEIL2 NEIL1 H2BC21 MPG H2AC6 H2BC12 TERF2IP H2BC13 H2BC1 H2AJ NTHL1 H2AB1 H2BC12L H2BC11 H2AC7
ACD H2BC5 H2AC4 H2BC26 H2AC19 H3-4 H2BC17 H4C15 H2AX H2BC15 MUTYH SMUG1 TDG TERF2 H2BC9 MBD4 H2BC3 H2BC14 POT1

Gene list: Base-Excision Repair, AP Site Formation R-HSA-73929
